# Motor Disorders

Organism: Rattus norvegicus
Source: Rat Genome Database disease ontology annotations
Evidence codes: ISO sequence orthology

Motor skills deficits that significantly and persistently interfere with ACTIVITIES OF DAILY LIVING appropriate to chronological age. (from DSM-V)

Genes annotated directly (3):
- Lrrk2 (leucine-rich repeat kinase 2): ISO from CTD PMID:31174552
- Prl (prolactin): ISO from CTD PMID:36100143
- Zeb2 (zinc finger E-box binding homeobox 2): ISO from CTD PMID:29326173

Further genes annotated to more specific terms (4):
- Kcnn2 (potassium calcium-activated channel subfamily N member 2)
- Med16 (mediator complex subunit 16)
- Pum1 (pumilio RNA-binding family member 1)
- Taf8 (TATA-box binding protein associated factor 8)

Identifier: DOID:9008297
Parent terms: is a disease of mental health
Child terms with annotated genes: Guillouet-Gordon syndrome (1); NEURODEVELOPMENTAL DISORDER WITH OR WITHOUT VARIABLE MOVEMENT OR BEHAVIORAL ABNORMALITIES (1); NEURODEVELOPMENTAL DISORDER WITH SEVERE MOTOR IMPAIRMENT, ABSENT LANGUAGE, CEREBRAL HYPOMYELINATION, AND BRAIN ATROPHY (1); NEURODEVELOPMENTAL DISORDER WITH MOTOR ABNORMALITIES, SEIZURES, AND FACIAL DYSMORPHISM (1)
